sleep apnea
Danio rerio, Alliance of Genome Resources disease annotations

A sleep disorder characterized by repeated cessation and commencing of breathing that repeatedly disrupts sleep.

Identifier: DOID:0050847
Synonyms: hypersomnia with periodic respiration; sleep apneas; sleep apnea syndrome; sleep disordered breathing; sleep hypopnea
Parent terms: is a Intrinsic Sleep Disorders; is a Apnea
Child terms with annotated genes: obstructive sleep apnea (74); central sleep apnea (11)
Evidence codes: IEA electronic annotation

Associated genes (12):
- adipoqa (adiponectin, C1Q and collagen domain containing, a): marker via orthology, IEA based on ADIPOQ (Hsa)
- adipoqb (adiponectin, C1Q and collagen domain containing, b): marker via orthology, IEA based on ADIPOQ (Hsa)
- il6r (interleukin 6 receptor): marker via orthology, IEA based on IL6R (Hsa)
- ins (preproinsulin): implicated via orthology, IEA based on INS (Hsa)
- insb (preproinsulin b): implicated via orthology, IEA based on INS (Hsa)
- lepr (leptin receptor): marker via orthology, IEA based on LEPR (Hsa)
- s100b (S100 calcium binding protein, beta (neural)): marker via orthology, IEA based on S100b (Rno)
- serpine1 (serpin peptidase inhibitor, clade E (nexin, plasminogen activator inhibitor type 1), member 1): marker via orthology, IEA based on SERPINE1 (Hsa)
- slc9a3.1 (solute carrier family 9 member A3, tandem duplicate 1): marker via orthology, IEA based on Slc9a3 (Rno)
- slc9a3.2 (solute carrier family 9 member A3, tandem duplicate 2): marker via orthology, IEA based on Slc9a3 (Rno)
- tbp (TATA box binding protein): marker via orthology, IEA based on TBP (Hsa)
- tph2 (tryptophan hydroxylase 2 (tryptophan 5-monooxygenase)): implicated via orthology, IEA based on Tph2 (Rno)

Further genes annotated to more specific terms (82):
- ctss1 (cathepsin S, ortholog 1)
- ccl38.1 (chemokine (C-C motif) ligand 38, duplicate 1)
- vdra (vitamin D receptor a)
- hbba2 (hemoglobin, beta adult 2)
- ctss2.2 (cathepsin S, ortholog 2, tandem duplicate 2)
- ccl38.6 (chemokine (C-C motif) ligand 38, duplicate 6)
- nos2b (nitric oxide synthase 2b, inducible)
- tacr1a (tachykinin receptor 1a)
- cyba (cytochrome b-245 alpha chain)
- ctss2.1 (cathepsin S, ortholog2, tandem duplicate 1)
- tardbpa (TAR DNA binding protein a)
- ccl35.1 (chemokine (C-C motif) ligand 35, duplicate 1)
- lbx1a (ladybird homeobox 1a)
- cysltr2a (cysteinyl leukotriene receptor 2a)
- cxcl8b.3 (C-X-C motif chemokine ligand 8b, tandem duplicate 3)
- cysltr1 (cysteinyl leukotriene receptor 1)
- slc6a4b (solute carrier family 6 member 4b)
- crp3 (C-reactive protein 3)
- lepb (leptin b)
- ctssl (cathepsin S, like)
- vdrb (vitamin D receptor b)
- myo1ha (myosin IHa)
- rela (RELA proto-oncogene, NF-kB subunit a)
- appb (amyloid beta precursor protein b)
- myo1hb (myosin IHb)
- tardbpb (TAR DNA binding protein b)
- cysltr2b (cysteinyl leukotriene receptor 2b)
- ntrk1 (neurotrophic tyrosine kinase, receptor, type 1)
- ptgs2b (prostaglandin-endoperoxide synthase 2b)
- ednraa (endothelin receptor type Aa)
- appa (amyloid beta precursor protein a)
- bdnf (brain derived neurotrophic factor)
- ccl35.2 (chemokine (C-C motif) ligand 35, duplicate 2)
- hp (haptoglobin)
- ltc4s (leukotriene C4 synthase)
- gc (GC vitamin D binding protein)
- nos2a (nitric oxide synthase 2a, inducible)
- tac1 (tachykinin precursor 1)
- lbx1b (ladybird homeobox 1b)
- ace (angiotensin I converting enzyme (peptidyl-dipeptidase A) 1)
- hmox1a (heme oxygenase 1a)
- ghrh (growth hormone releasing hormone)
- sftpba (surfactant protein Ba)
- tlx3b (T cell leukemia homeobox 3b)
- ptgs2a (prostaglandin-endoperoxide synthase 2a)
- il1b (interleukin 1, beta)
- tnfb (tumor necrosis factor b (TNF superfamily, member 2))
- il6 (interleukin 6 (interferon, beta 2))
- ptx3b (pentraxin 3, long b)
- maptb (microtubule-associated protein tau b)
- ptx3a (pentraxin 3, long a)
- ngfb (nerve growth factor b (beta polypeptide))
- nrg1 (neuregulin 1)
- il1rl1 (interleukin 1 receptor-like 1)
- mapta (microtubule-associated protein tau a)
- adrb1 (adrenoceptor beta 1)
- sftpbb (surfactant protein Bb)
- ednrab (endothelin receptor type Ab)
- bmp7b (bone morphogenetic protein 7b)
- phox2bb (paired like homeobox 2Bb)
- apcs (amyloid P component, serum)
- phox2ba (paired like homeobox 2Ba)
- crp7 (C-reactive protein 7)
- lepa (leptin a)
- mmp9 (matrix metallopeptidase 9)
- ghrl (ghrelin and obestatin prepropeptide)
- edn1 (endothelin 1)
- tnfa (tumor necrosis factor a (TNF superfamily, member 2))
- tacr1b (tachykinin receptor 1b)
- hcrt (hypocretin neuropeptide precursor)
- bmp7a (bone morphogenetic protein 7a)
- pla2g7 (phospholipase A2, group VII (platelet-activating factor acetylhydrolase, plasma))
- ngfa (nerve growth factor a (beta polypeptide))
- nr3c1 (nuclear receptor subfamily 3, group C, member 1 (glucocorticoid receptor))
- il10 (interleukin 10)
- crp5 (c-reactive protein, pentraxin-related 5)
- slc6a4a (solute carrier family 6 member 4a)
- crp4 (C-reactive protein 4)
- icam3 (intercellular adhesion molecule 3)
- hmox1b (heme oxygenase 1b)
- crp6 (C-reactive protein 6)
- tnfrsf1a (tumor necrosis factor receptor superfamily, member 1a)
